Organism: Rattus norvegicus
Source: Gene Ontology annotations (part 1 of 2)
Aspect: molecular function
Further genes annotated only to more specific terms: 414
Evidence codes: EXP inferred from experiment; IBA biological aspect of ancestor; IDA direct assay; IEA electronic annotation; IMP mutant phenotype; IPI physical interaction; ISO sequence orthology; ISS sequence or structural similarity; TAS traceable author statement

Genes annotated directly (340):
- Ngfr: enables, IPI with Ngfr PMID:11756426; IPI with Ngfr PMID:18596692; IPI with Ngfr PMID:23472109
- Tpm4: enables, IDA PMID:7568216
- Dctn1: enables, IPI with Dctn1 PMID:25419851
- Anxa5: enables, IPI with Anxa5 PMID:12401794
- Ptpn5: enables, IPI with Ptpn5 PMID:27103516
- Alox5ap: enables, IPI with Alox5ap PMID:15084748
- Hpgd: enables, IPI with Hpgd PMID:2251293; IEA; ISO
- Drd2: enables, IPI with Drd2 PMID:20813060; IEA; ISO
- Nfkb1: enables, IPI with Nfkb1 PMID:10854252; IEA; ISO
- Tg (thyroglobulin): enables, IPI with Tg PMID:12401114; ISO
- Adipoq: enables, IPI with Adipoq PMID:22973892; ISO
- Hcn1: enables, IDA PMID:19008224; IEA; ISO
- Ascl1: enables, IPI with Ascl1 PMID:9521744
- Mpst: enables, IDA PMID:17130129
- Fzd2: enables, IPI with Fzd2 PMID:14688793
- Rida: enables, IPI with Rida PMID:8530410
- Kif1a: enables, IPI with Kif1a PMID:19338388; ISO
- P2rx1: enables, IPI with P2rx1 PMID:15313628; IPI with P2rx1 PMID:17287520
- Nup54: enables, IPI with Nup54 PMID:22036567
- Bhmt: enables, IDA PMID:28288879
- Acat1: enables, IPI with Acat1 PMID:11988101
- Tgm2: enables, IPI with Tgm2 PMID:12469910; IPI with Tgm2 PMID:16341586
- Man2a1: enables, IDA PMID:1885615; IDA PMID:2246269
- Slc4a8 (solute carrier family 4 member 8): enables, IDA PMID:34584093; ISO
- Gsr: enables, IPI with Gsr PMID:237922
- Lman1: enables, IDA PMID:16257008
- Thbs4: enables, IPI with Thbs4 PMID:10956668
- Cubn: enables, IPI with Cubn PMID:11595644; IPI with Cubn PMID:20237569
- Aqp4: enables, IPI with Aqp4 PMID:16650285; ISO
- Arrb2: enables, IPI with Arrb2 PMID:17984062
- Jun: enables, IPI with Jun PMID:9369238; ISO
- Thrb: enables, IPI with Thrb PMID:15766871
- Oxct1: enables, IPI with Oxct1 PMID:20025965
- Sdcbp: enables, IPI with Sdcbp PMID:11152476; ISO
- Ctsc: enables, IDA PMID:11602245
- Hlcs: enables, IPI with Hlcs PMID:7849632
- Grik1: enables, IPI with Grik1 PMID:16540562; IPI with Grik1 PMID:17115050; IPI with Grik1 PMID:34706237
- Aspa: enables, IPI with Aspa PMID:17194761; ISO
- Prkar2a: enables, IPI with Prkar2a PMID:17081990
- Adarb1: enables, IPI with Adarb1 PMID:16682559; ISO
- Scp2: enables, IPI with Scp2 PMID:10733876
- Grm7: enables, IPI with Grm7 PMID:17620729
- Kcnh1: enables, IDA PMID:21646358
- Angptl4: enables, IPI with Angptl4 PMID:14570927; IPI with Angptl4 PMID:15863837; IEA; ISO
- Grik5: enables, IPI with Grik5 PMID:12878702
- Gamt: enables, IPI with Gamt PMID:12079381
- Maf: enables, IPI with Maf PMID:9571165; ISO
- Vapa: enables, IPI with Vapa PMID:16004875
- Acadm: enables, IDA PMID:3813556; ISO
- Arg1: enables, IPI with Arg1 PMID:1569574
- Nos1 (nitric oxide synthase 1): enables, IPI with Nos1 PMID:17347455; IPI with Nos1 PMID:23832698
- Homer2: enables, IPI with Homer2 PMID:9727012
- Bmp4: enables, IPI with Bmp4 PMID:16245174
- Atxn10: enables, IPI with Atxn10 PMID:15201271
- Vegfa: enables, IPI with Vegfa PMID:2320579; ISO
- Apaf1: enables, IPI with Apaf1 PMID:17483091; IEA; ISO
- Mdh2: enables, IDA PMID:3580173
- Ntsr1: enables, IPI with Ntsr1 PMID:17188644; IEA; ISO
- Ocm: enables, IPI with Ocm PMID:15323551
- Syp: enables, IDA PMID:12181340; ISO
- Csf1 (colony stimulating factor 1): enables, IPI with Csf1 PMID:8357831; IEA; ISO
- Nell1: enables, IPI with Nell1 PMID:10548494
- Abcd3: enables, IDA PMID:11883951
- Bnip3: enables, IPI with Bnip3 PMID:25436615; IEA; ISO
- Gabrr1: enables, IPI with Gabrr1 PMID:8524843
- Hsd17b4: enables, IPI with Hsd17b4 PMID:20566640
- Psmc3ip: enables, IDA PMID:11739747
- Ppat: enables, IPI with Ppat PMID:8463258
- Dynll1 (dynein light chain LC8-type 1): enables, IPI with Dynll1 PMID:12904292; IPI with Dynll1 PMID:17130471; IPI with Dynll1 PMID:17965411
- Slc1a1 (solute carrier family 1 member 1): enables, IPI with Slc1a1 PMID:16128593; ISO
- Nup58 (nucleoporin 58): enables, IPI with Nup58 PMID:22036567
- Mat1a: enables, IPI with Mat1a PMID:10873471; IPI with Mat1a PMID:19497982; IPI with Mat1a PMID:9202427; ISO
- Kcnj10: enables, IPI with Kcnj10 PMID:16206160
- Col23a1: enables, IPI with Col23a1 PMID:12644459
- Dnm1l: enables, IPI with Dnm1l PMID:23658809; IEA; ISO
- Zfp423 (zinc finger protein 423): enables, IPI with Zfp423 PMID:9774661
- Pcdha4: enables, ISO; ISS
- Cd2: enables, IPI with Cd2 PMID:10526406; IPI with Cd2 PMID:10841761; ISO
- Prmt1 (protein arginine methyltransferase 1): enables, IPI with Prmt1 PMID:20345902; IPI with Prmt1 PMID:9642256; ISO
- Sord: enables, IDA PMID:11306057; ISO
- Rps6kb1: enables, IPI with Rps6kb1 PMID:17446865; IPI with Rps6kb1 PMID:21986499
- Pdk2: enables, IPI with Pdk2 PMID:12573248
- Sod2: enables, IPI with Sod2 PMID:19384983; IEA; ISO
- Otop1: enables, ISS; IBA
- Trpv1: enables, IPI with Trpv1 PMID:22575650; IPI with Trpv1 PMID:24305160; IPI with Trpv1 PMID:24305161; IPI with Trpv1 PMID:27281200; 1 more
- Asns: enables, IPI with Asns PMID:6132621
- Hes1: enables, IPI with Hes1 PMID:9389649
- Bcat1: enables, IDA PMID:8381418
- Tk1: enables, IPI with Tk1 PMID:23351158; ISO
- Trpv6: enables, IPI with Trpv6 PMID:27296226; ISO
- Th: enables, TAS PMID:2427363; ISO
- Wasl: enables, IPI with UniProtKB:O08816 PMID:11052943; IPI with UniProtKB:O08816 PMID:18650806; IPI with UniProtKB:O08816 PMID:9422512
- Impdh2: enables, IPI with Impdh2 PMID:2897864
- Fzd1: enables, IPI with UniProtKB:Q08463 (occurs in plasma membrane) PMID:14688793
- P2rx7: enables, IPI with P2rx7 PMID:18938136; ISO
- Prdx1: enables, IPI with Prdx1 PMID:10535922; ISO
- Gria2 (glutamate ionotropic receptor AMPA type subunit 2): enables, IPI with Gria2 PMID:19461580; IPI with Gria2 PMID:19617541; IPI with Gria2 PMID:21317873; IPI with Gria2 PMID:24673938; 1 more
- Svs4 (seminal vesicle secretory protein 4): enables, IDA PMID:10583398; IDA PMID:14717694
- Vamp2: enables, IPI with Vamp2 PMID:21856303
- Hao2: enables, IPI with Hao2 PMID:15683236
- Nsf: enables, IPI with Nsf PMID:16795052
- Trpv2: enables, IPI with Trpv2 PMID:24373766
- Gstm1: enables, IPI with Gstm1 PMID:11015213; ISO
- Avpr1b: enables, IPI with Avpr1b PMID:19047484
- Dpp4: enables, IPI with Dpp4 PMID:10931192; IPI with Dpp4 PMID:12705886; IMP PMID:9210490; ISO
- Lcn2: enables, IPI with Lcn2 PMID:17148685; IEA; ISO
- Gphn: enables, IPI with Gphn PMID:14976213; IEA; ISO
- Sgtb: enables, IDA PMID:12878599; IEA
- Max: enables, IPI with Max PMID:7791753; ISO
- Unc13a: enables, IPI with Unc13a PMID:16732694
- Picalm: enables, IPI with Picalm PMID:22118466
- Gria4: enables, IPI with Gria4 PMID:21317873; IPI with Gria4 PMID:22959625
- Gapdh: enables, IPI with Gapdh PMID:27129213; ISO
- Sh3gl2: enables, IPI with Sh3gl2 PMID:24568626; ISO
- Ly49s3: enables, IPI with Ly49s3 PMID:12077224
- Tamalin: enables, IPI with Tamalin PMID:12586822; IPI with Tamalin PMID:17396155
- Glul (glutamate-ammonia ligase): enables, IDA PMID:28323; IDA PMID:4403443; ISO
- Cad: enables, IDA PMID:26565; IEA; ISO
- Slc8b1: enables, IDA PMID:20018762
- Cnksr2: enables, IPI with Cnksr2 PMID:12390249
- Gstm2: enables, IPI with Gstm2 PMID:11015213; ISO
- Trpm8: enables, IDA PMID:20214891; IEA; ISO
- Lhcgr: enables, IDA PMID:11266505; IPI with Lhcgr PMID:2601325
- Adh7: enables, IPI with Adh7 PMID:2269340
- Dynll2: enables, IPI with Dynll2 PMID:17965411
- Ceacam1: enables, IMP PMID:19948502; ISO
- Nkx2-1: enables, IMP PMID:9425125
- Cnga2 (cyclic nucleotide gated channel subunit alpha 2): enables, IPI with Cnga2 PMID:22786723
- Shmt1: enables, IPI with Shmt1 PMID:3110140; ISO
- Dync1li1: enables, IPI with Dync1li1 PMID:10893222
- Pfkfb1: enables, IPI with Pfkfb1 PMID:11522786; IPI with Pfkfb1 PMID:22668829; IDA PMID:7619077; IPI with Pfkfb1 PMID:8634242; 1 more
- Slc22a1: enables, IPI with Slc22a1 PMID:21896487
- Otop3: enables, IBA
- Npm1: enables, IPI with Npm1 PMID:8611572; IEA; ISO
- Hap1: enables, IPI with Hap1 PMID:9361024; IPI with Hap1 PMID:9798945
- Mafb: enables, IPI with Mafb PMID:9571165; IEA; ISO
- Eno1: enables, IPI with Eno1 PMID:7086434
- Mecp2: enables, IPI with Mecp2 PMID:23335972
- P2rx2: enables, IPI with P2rx2 PMID:15313628; ISO
- Ece1: enables, IMP PMID:8645169
- Cpt1a: enables, IPI with Cpt1a PMID:19136561
- Ppp1r9a: enables, IPI with Ppp1r9a PMID:9362513
- Dnm1: enables, TAS PMID:12011079; IPI with Dnm1 PMID:16432212; IPI with Dnm1 PMID:21927001; IEA; 1 more
- Shank1: enables, IPI with Shank1 PMID:15496675
- Tpm1: enables, IPI with Tpm1 PMID:16420482; IDA PMID:22812662; IDA PMID:7568216
- Hdc: enables, IPI with Hdc PMID:14622303
- Sult1a1: enables, IPI with Sult1a1 PMID:15849721
- Syt1: enables, IDA PMID:24973220; EXP (has input Syt1) PMID:38177243; IPI with Syt1 PMID:8621455; IPI with Syt1 (occurs in brain) PMID:9830048; 1 more
- Vcp: enables, IPI with Vcp PMID:18332143; IDA PMID:7806566; IPI with Vcp PMID:7806566; IEA; 1 more
- Aldoc: enables, IPI with Aldoc PMID:2188264
- Pvalb: enables, IPI with Pvalb PMID:15323551
- Prag1: enables, IMP PMID:29503074; ISO
- Cdc42bpa: enables, IPI with Cdc42bpa PMID:11283256; IPI with Cdc42bpa PMID:9418861; ISO
- Lipc: enables, IPI with Lipc PMID:9540793
- Dpyd: enables, IPI with Dpyd PMID:7451435
- Ide: enables, IPI with Ide PMID:15494400; ISO
- Usf1: enables, IMP PMID:8576131; ISO
- Muc2: enables, IMP PMID:12744721
- Kcne2: enables, IPI with Kcne2 PMID:19913309
- Gucy2f: enables, IPI with Gucy2f PMID:9153227
- Mvk: enables, IDA PMID:11877411; ISS; ISO
- Myh9: enables, IDA PMID:25131674; ISO
- Xdh: enables, IPI with Xdh PMID:2549869
- Gstm5: enables, IDA PMID:9545290; IEA; ISO
- Sftpd: enables, IPI with Sftpd PMID:19007302; IDA PMID:19017984; ISO
- Npr3: enables, IPI with Npr3 PMID:8702617
- Dhps: enables, IPI with Dhps PMID:7721768; IEA; ISO
- Ogt: enables, IPI with Ogt PMID:10542233
- Optn: enables, IPI with Optn PMID:20161783; ISO
- Hexb: enables, IPI with Hexb PMID:1397486; IEA; ISO
- Pde2a: enables, IPI with Pde2a PMID:12573460; IEA; ISO
- Tap2: enables, IPI with Tap2 PMID:16624807
- Nr3c2: enables, IPI with Nr3c2 PMID:8618925
- Prkg2: enables, IPI with Prkg2 PMID:9115239
- P2rx3: enables, IPI with P2rx3 PMID:15313628
- Ak3: enables, IPI with Ak3 PMID:5010295; IDA PMID:5484813
- Grid2: enables, IPI with Grid2 PMID:17715062; IPI with Grid2 PMID:19617541
- Hsf4: enables, IPI with Hsf4 PMID:15308659; IEA; ISO
- Cpox: enables, IDA PMID:11079369
- P2rx4: enables, IPI with P2rx4 PMID:15313628; IPI with P2rx4 PMID:19419241; IEA; ISO
- Sharpin (SHANK-associated RH domain interactor): enables, IPI with Sharpin PMID:11178875
- Eci1: enables, IDA PMID:15883186
- Eno3: enables, IPI with Eno3 PMID:3893549
- Itpr3: enables, IPI with Itpr3 PMID:10694253
- Tgfb1: enables, IPI with Tgfb1 PMID:18406405; IEA; ISO
- Banf1 (barrier to autointegration nuclear assembly factor 1): enables, IPI with Banf1 PMID:15546916; IEA; ISO
- Clpp: enables, IPI with Clpp PMID:16115876
- Plcb1: enables, IPI with Plcb1 PMID:16763092
- Gria1: enables, IPI with Gria1 PMID:19461580; IPI with Gria1 PMID:21317873; IPI with Gria1 PMID:21639859
- Adsl: enables, IPI with Adsl PMID:3689310; IEA; ISO
- Pln: enables, IPI with Pln PMID:23458196
- Mfn1 (mitofusin 1): enables, IPI with Mfn1 PMID:14561718; ISO
- Myh7: enables, IPI with Myh7 PMID:3693405; IEA
- Ivd: enables, IPI with Ivd PMID:6401713
- Sftpc (surfactant protein C): enables, IPI with Sftpc PMID:11907042; ISO
- Glra1: enables, IPI with Glra1 PMID:14749434; ISO
- Grpel1 (GrpE-like 1, mitochondrial): enables, IPI with Grpel1 PMID:9694873; IEA; ISO
- Acot12: enables, IPI with Acot12 PMID:2857646; ISO
- Mbl1: enables, IPI with Mbl1 PMID:22167201
- Grik2: enables, IDA PMID:1648177; IPI with Grik2 PMID:1648177; IPI with Grik2 PMID:17115050; IPI with Grik2 PMID:19465914; 3 more
- Axin1: enables, IPI with Axin1 PMID:10330181; IPI with Axin1 PMID:17529994; IBA; ISO
- St13: enables, IPI with St13 PMID:23812373; IDA PMID:7585962; IPI with St13 PMID:8999928
- Slc6a1: enables, IPI with Slc6a1 PMID:16314925
- Txnrd1: enables, IPI with Txnrd1 PMID:14607844; IPI with Txnrd1 PMID:19146949; ISO
- P2rx5: enables, IPI with P2rx5 PMID:15313628; IDA PMID:17001079
- Pick1: enables, IDA PMID:10027300; IPI with Pick1 PMID:10027300; IPI with Pick1 PMID:26073603; ISO
- Fgg: enables, IPI with Fgg PMID:21448983
- Zc3hav1: enables, IPI with UniProtKB:Q8K3Y6 PMID:22407013
- Ldha: enables, IDA PMID:7138505; ISO
- Pgf (placental growth factor): enables, IPI with Pgf PMID:7706320
- Myh10 (myosin heavy chain 10): enables, IDA PMID:25131674; IEA
- Cryaa: enables, IPI with Cryaa PMID:14529298; ISO
- Shank3: enables, IPI with Shank3 PMID:10433268; IDA PMID:16439662
- Pdk1: enables, IPI with Pdk1 PMID:12573248
- Aldh9a1 (aldehyde dehydrogenase 9 family, member A1): enables, IPI with Aldh9a1 PMID:10467734
- Angpt1: enables, IPI with Angpt1 PMID:15056293; ISO
- Gch1: enables, IDA PMID:2557335; IDA PMID:9636709; ISO
- Faah (fatty acid amide hydrolase): enables, IPI with Faah PMID:12459591; IMP PMID:17158103; IPI with Faah PMID:18753625
- Hsd17b10: enables, IPI with Hsd17b10 PMID:11023795
- Bcl10: enables, IEA; ISO; ISS PMID:16831874
- Ctps1: enables, IBA; ISO
- Grid1: enables, IPI with Grid1 PMID:31925409
- Hk1 (hexokinase 1): enables, IPI with Hk1 PMID:9665168
- Reg1a: enables, IPI with Reg1a PMID:11278730; IPI with Reg1a PMID:22158612
- Gfpt1: enables, IPI with Gfpt1 PMID:10898949
- Pfkp: enables, IPI with Pfkp PMID:2931076; ISO
- Pkm: enables, IDA PMID:1883388
- Myo7a (myosin VIIA): enables, IPI with Myo7a PMID:12466270
- Mbl2: enables, IPI with Mbl2 PMID:20118239; IDA PMID:8557671; IPI with Mbl2 PMID:9230118; ISO
- Pfkm (phosphofructokinase, muscle): enables, IPI with Pfkm PMID:2931076; ISO
- Gnpda2: enables, IBA
- Eef1a1: enables, IPI with Eef1a1 PMID:19501573
- Slc6a4: enables, IPI with Slc6a4 PMID:10716733
- Nkx2-5: enables, IPI with Nkx2-5 PMID:11042197
- Irx5: enables, IPI with Irx5 PMID:18815185
- Ctsh: enables, IDA PMID:7550115
- Hmgcr: enables, IPI with Hmgcr PMID:4019513
- Aoc3: enables, IPI with Aoc3 PMID:17393059; ISO
- Pah: enables, IPI with Pah PMID:10331871
- Ncoa6: enables, IDA PMID:10866662
- Lactb: enables, IPI with Lactb PMID:19858488
- Hp (haptoglobin): enables, IPI with Hp PMID:6863267
- Dut: enables, IPI with Dut PMID:3032103
- Kcnma1: enables, IPI with Kcnma1 PMID:16045448; IEA; ISO
- Ppp2ca: enables, IMP PMID:19029245
- Entpd2 (ectonucleoside triphosphate diphosphohydrolase 2): enables, IPI with Entpd2 PMID:12694193
- Stxbp1: enables, IPI with Stxbp1 PMID:17442889
- Pygb: enables, IPI with Pygb PMID:1554349
- Itpr1: enables, IPI with Itpr1 PMID:23479737
- Nos2: enables, IPI with Nos2 PMID:16172396
- Klre1: enables, IPI with Klre1 PMID:12782717; IEA
- Mfn2: enables, IPI with Mfn2 PMID:14561718
- Ldhb: enables, IDA PMID:7138505; IEA; ISO
- Khdrbs1: enables, IPI with Khdrbs1 PMID:15345239; IEA; ISO
- Ckmt1: enables, IPI with Ckmt1 PMID:1998693
- Slc34a1 (solute carrier family 34 member 1): enables, IPI with Slc34a1 PMID:17310099; IPI with Slc34a1 PMID:9163330
- Pam: enables, IPI with Pam PMID:11395514
- Kcnq1: enables, IPI with Kcnq1 PMID:20962273
- Ccr2: enables, IPI with Ccr2 PMID:15978006
- Dpysl3: enables, IPI with Dpysl3 PMID:16181627
- Gucy2e: enables, IPI with Gucy2e PMID:9153227
- Cebpe (CCAAT/enhancer binding protein epsilon): enables, IPI with Cebpe PMID:1884998
- Usf2: enables, IMP PMID:8576131
- Anks6: enables, IPI with Anks6 PMID:19324013
- Aldh1a1: enables, IPI with Aldh1a1 PMID:10998257
- Mgst1: enables, IDA PMID:14726533; IPI with Mgst1 PMID:18634816
- Shmt2: enables, IPI with Shmt2 PMID:3110140; ISO
- Dpys: enables, IPI with Dpys PMID:8307005
- Pygl: enables, IPI with Pygl PMID:1554349; ISO
- Ctsb: enables, IDA PMID:7550115
- S100a1: enables, IPI with S100a1 PMID:16169012; ISO
- Spag4: enables, IDA PMID:10373309
- Gnmt: enables, IPI with Gnmt PMID:10756111; IPI with Gnmt PMID:17158459; IBA; ISO
- Sdc2: enables, IPI with Sdc2 PMID:26601939; IPI with Sdc2 PMID:32984315; ISO
- Cacnb1: enables, IPI with Cacnb1 PMID:18776052
- Proc: enables, IDA PMID:1440533

GO term: identical protein binding
Binding to an identical protein or proteins.
Identifier: GO:0042802
Synonyms: isoform-specific homophilic binding
Parent terms: is a protein binding
Child terms with annotated genes: protein homodimerization activity (744)
